transition metal ion homeostasis (GO:0055076)
Drosophila melanogaster, FlyEnrichr library GO Biological Process 2018

Set type: genes annotated to a Gene Ontology biological process

Genes (20):
Atox1, ATP7, CG11825, CG14036, CG14757, CG30377, CG6908, CG7194, Grx1, Ho, Mco1, Mco3, MTF-1, Mvl, park, Pdfr, Syx5, Trpm, Zip42C, ZnT63C
